Organism: Mus musculus
Source: Enrichr library MGI Mammalian Phenotype Level 4 2024
Set type: genes associated with a phenotype
Resource: http://www.informatics.jax.org/

Genes (14):
Grk3, Atp6v1b1, Pde1c, Adcy3, TAAR4P, Taar5, Ncam2, Chd7, Slc24a4, Cnga3, Ano2, Fzd2, Omp, Cnga2

Set: Abnormal Olfactory System Physiology MP:0001983
